Organism: Homo sapiens
Source: Enrichr library Descartes Cell Types and Tissue 2021
Set type: marker genes of a cell type
Resource: https://descartes.brotmanbaty.org/bbi/human-gene-expression-during-development/

Genes (274):
TMC5, CCDC198, CIDEC, CASC16, GSTA2, LGR5, ACE2, TMT1B, PRR15, ASAH2, SLC17A4, TPSG1, ADGRG7, INAVA, SLC51A, MUC17, FOLH1, PRAP1, DHRS11, AFM, CYP3A5, MOGAT3, ESRP2, SULT1C5P, PBLD,
SNOU13, RHPN2, SERPINA4, BICDL3P, SACK1B, GPD1, LAMB3, ST6GALNAC1, LINC00479, TFF1, HSD17B2, TMEM207, MFSD6L, RBP4, HKDC1, ACSL5, C2orf72, CES2, MTND2P16, CLDN2, LGALS3, GDA, REEP6, TUBAL3, MME-AS1,
PRSS3, UBE2V2P1, RNU6-1093P, PRSS8, AGR3, DEGS2, TRIM31, SULT1C2, SLC28A1, CALR4P, CCAT1, VIPR1, AFP, SLC6A19, SEMA4G, RASEF, VTRNA1-1, TMEM52, CEACAM18, Y RNA, AGT, LINC00501, APOA2, CYP2W1, ALDOB,
UGT3A1, EEF1B2P3, EGFR-AS1, CRB3, FGF23, MASP1, TINAG, SLC39A4, MIR194-2, BTNL3, TMEM45B, MIR200C, SPTLC3, TRPV6, GLYCTK, COX6A2, ARL14, ZDHHC23, EREG, ADH1C, EXOC3L4, ALPI, PLA2G12B, MTTP, PIGR,
CYP2B7P, ANKRD40CL, WIPF3, SLC13A1, CA7, ANKRD20A5P, CREB3L3, LINC00955, MT1E, MIR559, MAMDC4, C6, DLX4, RAD17P1, MT1G, KRT20, FADS6, LINC00113, C8G, ALDH1L1, ANPEP, CPS1, CHP2, RBP2, ERICH4,
THRB-IT1, SFRP5, PIGZ, GJB1, RBKS, S100A14, HDHD3, CELP, NR1I2, CYP2C9, FMO1, NAGS, LRRC19, ITPKA, RBBP8NL, SLC19A3, FGA, CCL15, APOB, AADAC, U3, SLC5A1, SH3RF2, MAOB, FBXO2,
CDX1, SLC5A9, SLC2A2, FABP2, AVP, SPACA3, AMN, SI, SULT2A1, CUBN, PKP3, SULT1B1, RHBDL1, USH1G, KHK, SNORD55, BICDL2, DGAT1, CLIC6, MOGAT2, TMEM139, SLC28A2, UPK3A, XPNPEP2, SLC6A20,
SULT1E1, SLC9A3, PAK6, C11orf86, MIR1293, ANXA4, IYD, MUC13, HMGN1P20, PRODH, C5orf52, TMEM253, APOA4, GSTA1, UNC5CL, ABCC2, MUC2, CLCA1, SLC34A3, TMIGD1, CIMAP2, SLC44A4, XDH, SLC5A12, ENPP7,
SLC1A1, GUCA2B, FCGBP, F2RL1, FOXD2-AS1, SMIM24, GRTP1, C15orf62, OR7E14P, SLC51B, GCNT4, LEAP2, APOA1, GCHFR, AICDA, CLDN6, PRR18, TMEM92, ADORA2A-AS1, APOC3, AGMAT, LINC00330, LBX2-AS1, TM4SF20, GUCA2A,
UGT2B17, TJP3, FERMT1, CYP2C19, TERT, DEFB1, RN7SKP22, SMLR1, GPX2, TRIM15, MEP1A, GRHL2, RN7SL362P, HHLA2, ATP10B, SLC16A10, CYP2C18, TREH, ALDH3A1, GLTPD2, TSPAN8, F13B, SULT1C3, ELMO3, RNU6-770P,
FCAMR, ABCG5, LCT, UGT2A3, ELF3, MT1H, DMBT1, GDPD2, CFTR, AIRE, LIPH, CDS1, ZG16, PLEKHS1, CCL25, PCK2, SPANXN3, TMPRSS2, MIR200B, PCK1, FABP1, RNU1-70P, NAT2, GIPC2

Gene list: Intestinal epithelial cells in Intestine
